NOTCH1-17114293-T-ALL-human
Homo sapiens, Harmonizome dataset ChEA Transcription Factor Binding Site Profiles

Study: PMID:17114293
Set type: transcription factor binding site profile
Association: gene-transcription factor binding site profile associations from low-throughput or high-throughput transcription factor functional studies
Measurement: association by data aggregation

Genes (126):
AAMP ABCC5 ACAD8 ACP6 ACTR1A AHSA1 AKIRIN2 ARL6 ATG4C BRD8 BTRC BUB1B BUB3 CBR1 CCDC90B CD3D CDC25A CDK5 CFL1 CIAO2A CLDND1 CLPB CNOT4 COPS7B COX7C
CPE CYB561D2 DDX23 DERL1 DNAJC17 EIF1AX FIS1 FNTB FTL FYCO1 GATB GMPR2 GSPT1 GTF2H4 HPS6 HSPA13 HSPH1 IFRD1 IFRD2 ING3 INTS9 INVS KBTBD7 KIFAP3 LGMN
LTA4H MDH1 MED15 MRPL24 MRPS11 MRPS16 NDC1 NECTIN2 NPRL2 OSCAR PAFAH2 PDE6D PEMT PEX26 PFDN6 PHB1 PHF6 POLR1G PPP1R12B PRCC PRPF31 PSMA1 PTCRA QTRT2 R3HDM1
RANGAP1 RBL1 RBM6 RPL18A RPPH1 SCNM1 SEC11C SEL1L SHQ1 SLC25A19 SLC3A2 SNAPC3 SNORD26 SNORD42B SNORD60 SNX1 SPCS2 SPHK2 STARD10 SYMPK TARBP2 TES TFPT THRAP3 THYN1
TMEM115 TMEM258 TNFAIP1 TRAPPC2B TRAPPC3 TSNAXIP1 UBE2V1 USP5 VIPAS39 VRK3 ZCCHC8 ZFYVE19 ZMAT5 ZNF10 ZNF133 ZNF134 ZNF155 ZNF225 ZNF226 ZNF24 ZNF317 ZNF331 ZNF337 ZNF436 ZNF547
ZNF548
